Carbohydrate digestion and absorption
Homo sapiens, miEAA, KEGG mature

microRNAs (597):
hsa-let-7a-5p, hsa-let-7b-5p, hsa-let-7g-5p, hsa-miR-1-3p, hsa-miR-100-5p, hsa-miR-101-3p, hsa-miR-103a-3p, hsa-miR-105-5p, hsa-miR-106a-3p, hsa-miR-106a-5p, hsa-miR-106b-5p, hsa-miR-107, hsa-miR-10a-5p, hsa-miR-10b-5p, hsa-miR-1197, hsa-miR-1202, hsa-miR-1203, hsa-miR-1207-3p, hsa-miR-122-5p, hsa-miR-1226-5p, hsa-miR-1228-3p, hsa-miR-1233-5p, hsa-miR-1234-3p, hsa-miR-1237-5p, hsa-miR-124-3p,
hsa-miR-1245b-5p, hsa-miR-1247-3p, hsa-miR-1248, hsa-miR-1250-5p, hsa-miR-1253, hsa-miR-125a-5p, hsa-miR-125b-5p, hsa-miR-126-3p, hsa-miR-1261, hsa-miR-1266-3p, hsa-miR-1272, hsa-miR-1273h-5p, hsa-miR-1277-5p, hsa-miR-128-3p, hsa-miR-1281, hsa-miR-1285-3p, hsa-miR-1295b-5p, hsa-miR-1296-5p, hsa-miR-1298-3p, hsa-miR-1299, hsa-miR-1304-3p, hsa-miR-1304-5p, hsa-miR-1307-3p, hsa-miR-130a-3p, hsa-miR-130b-3p,
hsa-miR-130b-5p, hsa-miR-132-3p, hsa-miR-1322, hsa-miR-133a-3p, hsa-miR-133b, hsa-miR-134-3p, hsa-miR-1343-3p, hsa-miR-136-3p, hsa-miR-136-5p, hsa-miR-137-3p, hsa-miR-138-5p, hsa-miR-139-5p, hsa-miR-140-3p, hsa-miR-142-5p, hsa-miR-143-3p, hsa-miR-143-5p, hsa-miR-146b-5p, hsa-miR-148a-5p, hsa-miR-148b-3p, hsa-miR-149-3p, hsa-miR-149-5p, hsa-miR-150-5p, hsa-miR-151a-5p, hsa-miR-151b, hsa-miR-152-3p,
hsa-miR-1537-5p, hsa-miR-155-3p, hsa-miR-155-5p, hsa-miR-15a-5p, hsa-miR-15b-5p, hsa-miR-16-5p, hsa-miR-17-5p, hsa-miR-181a-2-3p, hsa-miR-181b-5p, hsa-miR-1827, hsa-miR-184, hsa-miR-185-3p, hsa-miR-185-5p, hsa-miR-186-3p, hsa-miR-186-5p, hsa-miR-188-5p, hsa-miR-18a-3p, hsa-miR-18a-5p, hsa-miR-190a-3p, hsa-miR-1910-3p, hsa-miR-1911-3p, hsa-miR-1912-3p, hsa-miR-1914-3p, hsa-miR-192-3p, hsa-miR-192-5p,
hsa-miR-193a-5p, hsa-miR-193b-3p, hsa-miR-195-5p, hsa-miR-196a-3p, hsa-miR-196a-5p, hsa-miR-196b-5p, hsa-miR-197-3p, hsa-miR-199a-3p, hsa-miR-199a-5p, hsa-miR-19a-3p, hsa-miR-19b-3p, hsa-miR-202-5p, hsa-miR-203a-3p, hsa-miR-205-3p, hsa-miR-2054, hsa-miR-206, hsa-miR-20a-5p, hsa-miR-20b-3p, hsa-miR-20b-5p, hsa-miR-21-5p, hsa-miR-2114-5p, hsa-miR-2117, hsa-miR-218-1-3p, hsa-miR-218-5p, hsa-miR-22-3p,
hsa-miR-221-3p, hsa-miR-222-3p, hsa-miR-223-5p, hsa-miR-23a-3p, hsa-miR-23b-3p, hsa-miR-24-3p, hsa-miR-2467-3p, hsa-miR-25-3p, hsa-miR-25-5p, hsa-miR-2682-5p, hsa-miR-26a-5p, hsa-miR-26b-5p, hsa-miR-27a-5p, hsa-miR-27b-5p, hsa-miR-2861, hsa-miR-296-3p, hsa-miR-297, hsa-miR-29a-3p, hsa-miR-29b-1-5p, hsa-miR-29b-3p, hsa-miR-29c-3p, hsa-miR-300, hsa-miR-301a-3p, hsa-miR-301b-3p, hsa-miR-302a-3p,
hsa-miR-302a-5p, hsa-miR-302b-3p, hsa-miR-302c-3p, hsa-miR-302d-3p, hsa-miR-302e, hsa-miR-30a-5p, hsa-miR-30b-3p, hsa-miR-30c-5p, hsa-miR-30d-5p, hsa-miR-3124-3p, hsa-miR-3126-5p, hsa-miR-3130-5p, hsa-miR-3134, hsa-miR-3135a, hsa-miR-3135b, hsa-miR-3142, hsa-miR-3155a, hsa-miR-3155b, hsa-miR-3160-5p, hsa-miR-3163, hsa-miR-3171, hsa-miR-3180-5p, hsa-miR-3184-5p, hsa-miR-3187-3p, hsa-miR-3187-5p,
hsa-miR-3189-5p, hsa-miR-3190-5p, hsa-miR-3191-5p, hsa-miR-3198, hsa-miR-3199, hsa-miR-32-5p, hsa-miR-320a-3p, hsa-miR-323a-5p, hsa-miR-326, hsa-miR-329-3p, hsa-miR-329-5p, hsa-miR-330-5p, hsa-miR-331-3p, hsa-miR-335-5p, hsa-miR-339-5p, hsa-miR-33a-5p, hsa-miR-33b-5p, hsa-miR-340-5p, hsa-miR-346, hsa-miR-34a-5p, hsa-miR-34b-3p, hsa-miR-34b-5p, hsa-miR-3609, hsa-miR-361-5p, hsa-miR-3614-5p,
hsa-miR-362-3p, hsa-miR-3622a-3p, hsa-miR-3622b-3p, hsa-miR-363-3p, hsa-miR-3650, hsa-miR-3652, hsa-miR-3658, hsa-miR-365a-3p, hsa-miR-365a-5p, hsa-miR-365b-3p, hsa-miR-365b-5p, hsa-miR-3662, hsa-miR-3664-3p, hsa-miR-3666, hsa-miR-3667-3p, hsa-miR-367-3p, hsa-miR-3675-5p, hsa-miR-3678-5p, hsa-miR-3682-3p, hsa-miR-3682-5p, hsa-miR-3685, hsa-miR-3689a-3p, hsa-miR-3689b-3p, hsa-miR-3689c, hsa-miR-3689d,
hsa-miR-371a-3p, hsa-miR-372-3p, hsa-miR-373-3p, hsa-miR-374a-3p, hsa-miR-374b-5p, hsa-miR-375-3p, hsa-miR-376a-3p, hsa-miR-377-5p, hsa-miR-378a-3p, hsa-miR-378b, hsa-miR-378c, hsa-miR-378d, hsa-miR-378e, hsa-miR-378f, hsa-miR-378h, hsa-miR-378i, hsa-miR-379-3p, hsa-miR-381-3p, hsa-miR-382-3p, hsa-miR-383-3p, hsa-miR-384, hsa-miR-3914, hsa-miR-3919, hsa-miR-3924, hsa-miR-3926,
hsa-miR-3929, hsa-miR-3941, hsa-miR-3972, hsa-miR-3976, hsa-miR-409-3p, hsa-miR-411-3p, hsa-miR-411-5p, hsa-miR-412-3p, hsa-miR-422a, hsa-miR-423-3p, hsa-miR-423-5p, hsa-miR-424-5p, hsa-miR-4257, hsa-miR-4277, hsa-miR-4284, hsa-miR-4286, hsa-miR-4295, hsa-miR-4302, hsa-miR-4309, hsa-miR-4311, hsa-miR-4317, hsa-miR-4318, hsa-miR-4325, hsa-miR-4326, hsa-miR-4421,
hsa-miR-4423-3p, hsa-miR-4424, hsa-miR-4430, hsa-miR-4433a-3p, hsa-miR-4435, hsa-miR-4436b-3p, hsa-miR-4438, hsa-miR-4453, hsa-miR-4455, hsa-miR-4466, hsa-miR-4468, hsa-miR-4478, hsa-miR-448, hsa-miR-4480, hsa-miR-4482-5p, hsa-miR-4488, hsa-miR-4497, hsa-miR-449c-5p, hsa-miR-4502, hsa-miR-4510, hsa-miR-4514, hsa-miR-4517, hsa-miR-451a, hsa-miR-4524a-3p, hsa-miR-4524a-5p,
hsa-miR-4524b-3p, hsa-miR-4524b-5p, hsa-miR-4534, hsa-miR-4536-5p, hsa-miR-4537, hsa-miR-4538, hsa-miR-454-3p, hsa-miR-455-3p, hsa-miR-455-5p, hsa-miR-4632-5p, hsa-miR-4635, hsa-miR-4638-3p, hsa-miR-4638-5p, hsa-miR-4643, hsa-miR-4648, hsa-miR-4649-3p, hsa-miR-4654, hsa-miR-4659a-3p, hsa-miR-4659b-3p, hsa-miR-466, hsa-miR-4668-5p, hsa-miR-4682, hsa-miR-4687-3p, hsa-miR-4688, hsa-miR-4689,
hsa-miR-4690-3p, hsa-miR-4692, hsa-miR-4695-5p, hsa-miR-4697-5p, hsa-miR-4701-5p, hsa-miR-4707-3p, hsa-miR-4709-3p, hsa-miR-4714-3p, hsa-miR-4715-3p, hsa-miR-4716-5p, hsa-miR-4718, hsa-miR-4722-5p, hsa-miR-4724-5p, hsa-miR-4725-5p, hsa-miR-4726-3p, hsa-miR-4728-5p, hsa-miR-4731-5p, hsa-miR-4736, hsa-miR-4742-3p, hsa-miR-4746-3p, hsa-miR-4750-5p, hsa-miR-4753-3p, hsa-miR-4753-5p, hsa-miR-4755-3p, hsa-miR-4756-3p,
hsa-miR-4757-3p, hsa-miR-4758-3p, hsa-miR-4761-5p, hsa-miR-4762-5p, hsa-miR-4768-3p, hsa-miR-4768-5p, hsa-miR-4769-5p, hsa-miR-4772-3p, hsa-miR-4778-3p, hsa-miR-4781-3p, hsa-miR-4786-5p, hsa-miR-4789-3p, hsa-miR-4789-5p, hsa-miR-4790-3p, hsa-miR-4793-5p, hsa-miR-4796-3p, hsa-miR-484, hsa-miR-485-3p, hsa-miR-485-5p, hsa-miR-486-5p, hsa-miR-487a-3p, hsa-miR-488-5p, hsa-miR-490-5p, hsa-miR-494-3p, hsa-miR-495-3p,
hsa-miR-496, hsa-miR-497-5p, hsa-miR-4999-5p, hsa-miR-5003-5p, hsa-miR-5006-5p, hsa-miR-5007-5p, hsa-miR-500a-3p, hsa-miR-501-3p, hsa-miR-5011-5p, hsa-miR-502-3p, hsa-miR-503-5p, hsa-miR-504-3p, hsa-miR-510-5p, hsa-miR-511-3p, hsa-miR-512-3p, hsa-miR-512-5p, hsa-miR-513b-3p, hsa-miR-513c-5p, hsa-miR-514b-5p, hsa-miR-515-5p, hsa-miR-5189-5p, hsa-miR-518c-5p, hsa-miR-5194, hsa-miR-5196-3p, hsa-miR-519d-3p,
hsa-miR-519d-5p, hsa-miR-519e-5p, hsa-miR-520a-3p, hsa-miR-520a-5p, hsa-miR-520b-3p, hsa-miR-520c-3p, hsa-miR-520d-3p, hsa-miR-520e-3p, hsa-miR-520g-3p, hsa-miR-520h, hsa-miR-525-5p, hsa-miR-526b-3p, hsa-miR-539-3p, hsa-miR-542-3p, hsa-miR-544b, hsa-miR-545-3p, hsa-miR-548ah-5p, hsa-miR-548an, hsa-miR-548au-3p, hsa-miR-548s, hsa-miR-552-3p, hsa-miR-552-5p, hsa-miR-5571-5p, hsa-miR-5580-3p, hsa-miR-5582-5p,
hsa-miR-5588-3p, hsa-miR-5589-5p, hsa-miR-5590-3p, hsa-miR-5591-3p, hsa-miR-564, hsa-miR-567, hsa-miR-5685, hsa-miR-569, hsa-miR-5690, hsa-miR-5692a, hsa-miR-5693, hsa-miR-5695, hsa-miR-5698, hsa-miR-5699-3p, hsa-miR-5699-5p, hsa-miR-574-5p, hsa-miR-577, hsa-miR-582-5p, hsa-miR-588, hsa-miR-595, hsa-miR-603, hsa-miR-6072, hsa-miR-6074, hsa-miR-6079, hsa-miR-6084,
hsa-miR-6086, hsa-miR-612, hsa-miR-6127, hsa-miR-6128, hsa-miR-6129, hsa-miR-6130, hsa-miR-6133, hsa-miR-6134, hsa-miR-615-3p, hsa-miR-6165, hsa-miR-625-3p, hsa-miR-627-3p, hsa-miR-629-3p, hsa-miR-637, hsa-miR-646, hsa-miR-649, hsa-miR-6499-3p, hsa-miR-6499-5p, hsa-miR-6503-3p, hsa-miR-6511a-5p, hsa-miR-6516-3p, hsa-miR-6516-5p, hsa-miR-652-3p, hsa-miR-654-3p, hsa-miR-655-5p,
hsa-miR-657, hsa-miR-658, hsa-miR-663a, hsa-miR-664a-3p, hsa-miR-665, hsa-miR-670-3p, hsa-miR-671-5p, hsa-miR-6720-3p, hsa-miR-6721-5p, hsa-miR-6728-3p, hsa-miR-6732-3p, hsa-miR-6733-3p, hsa-miR-6734-3p, hsa-miR-6734-5p, hsa-miR-6735-5p, hsa-miR-6738-5p, hsa-miR-6741-3p, hsa-miR-6742-3p, hsa-miR-675-5p, hsa-miR-6753-5p, hsa-miR-6757-3p, hsa-miR-6758-5p, hsa-miR-6764-3p, hsa-miR-6765-3p, hsa-miR-6768-3p,
hsa-miR-6778-3p, hsa-miR-6778-5p, hsa-miR-6779-5p, hsa-miR-6780a-3p, hsa-miR-6780a-5p, hsa-miR-6783-3p, hsa-miR-6785-5p, hsa-miR-6787-3p, hsa-miR-6795-3p, hsa-miR-6799-5p, hsa-miR-6802-5p, hsa-miR-6807-5p, hsa-miR-6808-5p, hsa-miR-6809-3p, hsa-miR-6815-5p, hsa-miR-6817-3p, hsa-miR-6821-5p, hsa-miR-6823-5p, hsa-miR-6824-3p, hsa-miR-6826-3p, hsa-miR-6828-5p, hsa-miR-6830-5p, hsa-miR-6832-5p, hsa-miR-6833-3p, hsa-miR-6834-5p,
hsa-miR-6838-5p, hsa-miR-6843-3p, hsa-miR-6845-3p, hsa-miR-6846-5p, hsa-miR-6847-5p, hsa-miR-6848-3p, hsa-miR-6848-5p, hsa-miR-6849-3p, hsa-miR-6851-5p, hsa-miR-6852-5p, hsa-miR-6856-5p, hsa-miR-6860, hsa-miR-6865-5p, hsa-miR-6866-3p, hsa-miR-6867-5p, hsa-miR-6868-3p, hsa-miR-6873-3p, hsa-miR-6875-3p, hsa-miR-6875-5p, hsa-miR-6879-5p, hsa-miR-6880-5p, hsa-miR-6881-3p, hsa-miR-6883-5p, hsa-miR-6884-5p, hsa-miR-6890-3p,
hsa-miR-6890-5p, hsa-miR-6891-3p, hsa-miR-6893-5p, hsa-miR-7-5p, hsa-miR-708-3p, hsa-miR-708-5p, hsa-miR-7106-5p, hsa-miR-7107-5p, hsa-miR-7110-3p, hsa-miR-7151-3p, hsa-miR-7160-5p, hsa-miR-7162-3p, hsa-miR-744-5p, hsa-miR-760, hsa-miR-7843-5p, hsa-miR-7845-5p, hsa-miR-7847-3p, hsa-miR-7854-3p, hsa-miR-7856-5p, hsa-miR-7974, hsa-miR-7977, hsa-miR-8052, hsa-miR-8077, hsa-miR-8082, hsa-miR-8485,
hsa-miR-873-5p, hsa-miR-875-3p, hsa-miR-876-3p, hsa-miR-877-3p, hsa-miR-890, hsa-miR-891a-3p, hsa-miR-9-5p, hsa-miR-922, hsa-miR-924, hsa-miR-92a-3p, hsa-miR-92b-3p, hsa-miR-92b-5p, hsa-miR-93-3p, hsa-miR-93-5p, hsa-miR-935, hsa-miR-939-3p, hsa-miR-940, hsa-miR-941, hsa-miR-942-5p, hsa-miR-98-5p, hsa-miR-99a-5p, hsa-miR-99b-5p
